Organism: Rattus norvegicus
Source: Gene Ontology annotations
Aspect: biological process
Evidence codes: IEA electronic annotation; IMP mutant phenotype; ISO sequence orthology; ISS sequence or structural similarity

Genes annotated directly (6):
- Tspan2 (tetraspanin 2): acts upstream of or within, ISO
- Tlr2 (toll-like receptor 2): involved in, ISO
- Nrros (negative regulator of reactive oxygen species): involved in, ISS; IEA; ISO
- Csf1r (colony stimulating factor 1 receptor): involved in, IMP PMID:33450391
- Itgam (integrin subunit alpha M): acts upstream of or within, ISO
- App (amyloid beta precursor protein): involved in, IEA; ISO

GO term: microglia development
The process aimed at the progression of a microglial cell over time, from initial commitment of the cell to a specific fate, to the fully functional differentiated cell.
Identifier: GO:0014005
Synonyms: microglial cell development
Parent terms: is a glial cell development; is a myeloid cell development; part of microglia differentiation
